Transcription factor: FOXA2 (forkhead box A2)
Species: Homo sapiens
Database: ChEA3 tissue library, brain
Content: genes co-expressed with the factor in samples of this tissue

Co-expressed genes (300):
FOXA1, SPON1, CFC1B, CFC1, SERPINF2, NTN1, ALCAM, DDC, SULF1, TFF3, CNMD, FERD3L, EFNB3, SLIT1, THBD, SULF2, MT-ATP8, OR51F2, F5, EN1, TMSB4XP4, GRP, JUN, ZNF519P1, CORIN,
CACNG6, GATA2, HSPA1A, TRABD2B, SERPINF1, SHH, IGFBP5, RP4-613B23.5, GALNT3, ALPK3, VAT1, TH, SLC18A2, CD36, NR4A2, SLC6A3, KLHL1, ARMC10, IGFBP2, OBSL1, ITM2A, KCNK18, TMSB10, EGLN3, CACNA1H,
EN2, FOXQ1, FOXJ1, ALDH1A1, MYCT1, TAS2R2, DRD2, FEV, OR2I1, HES1, CHRNA4, PLD3, MS4A8, KCNK16, PAPSS2, CHPF, PBX1, NFE2L1, BASP1, DRC1, HEPACAM2, COL18A1, AC104389.1, CNPY1, BMP1,
SV2C, ITIH2, NKX6-1, PDZD8, PITX2, CELF4, TMEM255A, EFCC1, MMRN1, PITX3, NTSR1, ADAMTS15, VSTM2L, UBD, CACNA2D2, TUBA1C, SPRR1A, ADAMTSL1, DDR1, PLPPR3, CCL5, CD82, SCARF2, TXLNB, TP53TG3B,
ELAVL2, PCDHGB6, FGFR3P6, PTPRO, RERG, CIMIP2C, NIPA2P2, SSTR1, INSM1, STMN1, SELL, KCNJ6, RP11-200A13.1, CELSR1, RET, LMX1A, RPL31P57, DNER, GSTA5, SHC2, U66059.29, EMC10, GFRA1, CDHR3, H1-0,
PRKCSH, AVP, OR6Q1, CNTN4, SIPA1L2, RP11-196G11.1, LMX1B, DYNLT5, PRSS59P, MTND4P12, NCAM1, INA, VANGL2, RP11-486A14.1, RP11-40A7.2, RP11-404K5.2, GAL3ST3, TAFA3, GRAMD1A, CMTM8, NLRP1, NDUFA13, MAGED4B, U2AF1, COX7A2,
GPC2, GCH1, GATA3, MEX3D, KLHDC8B, LAMB2, MAZ, TOX2, MAGED4, GASK1B, C1orf54, SINHCAFP3, PDIA3, MAPK15, ARX, FAR2P2, GALNTL6, CHRNB3, GPRC5C, UCN3, VTN, RFX4, MTCO3P12, BAG6, FADS2,
NSG1, CACNG7, RSPO4, SCOC, ATP2A3, ERVV-2, CYB5R1, AC104389.2, MT-CO2, C1QTNF5, SLC35D3, PLTP, CMIP, CTXN3, PEG10, SF3A2, PCGF2, BUB3, AGTR1, SPAG6, REEP1, UCHL1, MAP6, SLC16A3, ATP6V0B,
AC234582.2, TCAF1, GUCY2D, METRNL, SLC38A10, ELOVL3, PADI1, ACHE, IL2, PDZRN3, HTR3A, TIMP2, MMP15, WSB1, OR7E28P, RSPO2, TSPAN13, ZC2HC1A, EBF3, MICAL1, CANX, ABCA7, FGF11, ADAMTS16, COX6C,
LHX1, TUBB2A, GBE1, RESP18, SSBP3, CEACAMP3, WNT5A, PLXDC2, SYNGR3, TTYH3, WDR6, ZAR1, MEST, ATP5MJ, WDR81, OLFML2B, PCDH18, ABTB3, ECSCR, MFSD6, CELSR2, NME7, CALR, PTPRF, RP11-164A6.1,
PRKAR2B, CYP2G2P, STMN2, SERPINA12, ADAMTS12, PID1, CNIH2, OCRL, C5orf63, SYT17, NKX2-2, RHBDD2, KCND3, TMPRSS6, CCKAR, TPPP3, ARMC3, KLF6, GANAB, SACK1A, SARAF, MAGEL2, KDM6B, TUBB3, PLXNA1,
ANTXR1, EFNA2, ITIH5, RP11-16F15.4, BAIAP3, KCNJ1, SCN3A, SHISA5, DIPK2A, GOLGA6L7, TMEM190, TMCC3, SCUBE1, COL2A1, EFEMP2, CRB2, OR8B1P, RP11-566K19.5, ERBB2, UBA1, MAP1LC3B, WFS1, RP11-546M4.1, STRN4, GAP43
